cAMP-dependent protein kinase activity
Danio rerio, Gene Ontology annotations

cAMP-dependent catalysis of the reaction: ATP + a protein = ADP + a phosphoprotein.

Identifier: GO:0004691
Synonyms: 3',5' cAMP-dependent protein kinase activity; 3',5'-cAMP-dependent protein kinase activity; adenosine 3',5'-cyclophosphate-dependent protein kinase activity; cAMP-dependent protein kinase, intrinsic catalyst activity; cyclic AMP-dependent protein kinase activity
Parent terms: is a cyclic nucleotide-dependent protein kinase activity
Aspect: molecular function
Evidence codes: IBA biological aspect of ancestor; IEA electronic annotation

Genes annotated directly (3):
- prkacaa (protein kinase, cAMP-dependent, catalytic, alpha, genome duplicate a): enables, IEA; IBA
- prkacba (protein kinase, cAMP-dependent, catalytic, beta a): enables, IEA
- prkx (protein kinase X-linked): enables, IBA
